Gene list: TG(20:0/20:5(5Z,8Z,11Z,14Z,17Z)/22:5(4Z,7Z,10Z,13Z,16Z))
Species: Homo sapiens
Database: Harmonizome dataset HMDB Metabolites of Enzymes
Link: http://www.hmdb.ca/metabolites/HMDB46171
Set type: metabolite
Association: protein-metabolite associations by manual literature curation
Measurement: association by literature curation

Genes (34):
- APOA1 (apolipoprotein A1)
- APOA4 (apolipoprotein A4)
- APOA5 (apolipoprotein A5)
- APOB (apolipoprotein B)
- APOC3 (apolipoprotein C3)
- APOE (apolipoprotein E)
- CD36 (CD36 molecule (CD36 blood group))
- CEL (carboxyl ester lipase)
- CES1 (carboxylesterase 1)
- CETP (cholesteryl ester transfer protein)
- CPT1A (carnitine palmitoyltransferase 1A)
- CPT1B (carnitine palmitoyltransferase 1B)
- CPT2 (carnitine palmitoyltransferase 2)
- DGAT1 (diacylglycerol O-acyltransferase 1)
- DGAT2 (diacylglycerol O-acyltransferase 2)
- LIPA (lipase A, lysosomal acid type)
- LIPC (lipase C, hepatic type)
- LIPE (lipase E, hormone sensitive type)
- LIPF (lipase F, gastric type)
- LIPG (lipase G, endothelial type)
- LPL (lipoprotein lipase)
- MGLL (monoglyceride lipase)
- MOGAT1 (monoacylglycerol O-acyltransferase 1)
- MOGAT2 (monoacylglycerol O-acyltransferase 2)
- MOGAT3 (monoacylglycerol O-acyltransferase 3)
- MTTP (microsomal triglyceride transfer protein)
- P4HB (prolyl 4-hydroxylase subunit beta)
- PLB1 (phospholipase B1)
- PNLIP (pancreatic lipase)
- PNLIPRP1 (pancreatic lipase related protein 1)
- PNLIPRP2 (pancreatic lipase related protein 2 (gene/pseudogene))
- PNPLA3 (patatin like domain 3, 1-acylglycerol-3-phosphate O-acyltransferase)
- PNPLA4 (patatin like domain 4, phospholipase and triacylglycerol lipase)
- SLC27A1 (solute carrier family 27 member 1)
